Organism: Saccharomyces cerevisiae S288C
Source: Saccharomyces Genome Database phenotype annotations

Genes whose perturbation gives this phenotype (1):
- PMC1 (calcium-transporting ATPase PMC1): overexpression, classical genetics PMID:21698264

Phenotype: resistance to chemicals: increased (aluminium(3+))
Parent terms: is a resistance to chemicals: increased
